Regulation of Glucokinase by Glucokinase Regulatory Protein
Homo sapiens, Harmonizome dataset Reactome Pathways

Link: http://www.reactome.org/PathwayBrowser/#/R-HSA-170822
Set type: pathway
Association: protein-pathway associations from curated pathways
Measurement: association by literature curation

Genes (29):
- AAAS (aladin WD repeat nucleoporin)
- GCK (glucokinase)
- GCKR (glucokinase regulator)
- NUP107 (nucleoporin 107)
- NUP133 (nucleoporin 133)
- NUP153 (nucleoporin 153)
- NUP155 (nucleoporin 155)
- NUP160 (nucleoporin 160)
- NUP188 (nucleoporin 188)
- NUP205 (nucleoporin 205)
- NUP210 (nucleoporin 210)
- NUP214 (nucleoporin 214)
- NUP35 (nucleoporin 35)
- NUP37 (nucleoporin 37)
- NUP42 (nucleoporin 42)
- NUP43 (nucleoporin 43)
- NUP50 (nucleoporin 50)
- NUP54 (nucleoporin 54)
- NUP58 (nucleoporin 58)
- NUP62 (nucleoporin 62)
- NUP85 (nucleoporin 85)
- NUP88 (nucleoporin 88)
- NUP93 (nucleoporin 93)
- NUP98 (nucleoporin 98 and 96 precursor)
- POM121 (POM121 transmembrane nucleoporin)
- RAE1 (ribonucleic acid export 1)
- RANBP2 (RAN binding protein 2)
- SEH1L (SEH1 like nucleoporin)
- TPR (translocated promoter region, nuclear basket protein)
